microRNA set: positive regulation of autophagy
Species: Homo sapiens
Database: miEAA, miRPathDB GO Biological process mature

microRNAs (19):
- hsa-miR-96-5p
- hsa-miR-182-5p
- hsa-miR-200c-3p
- hsa-miR-106b-5p
- hsa-miR-6810-3p
- hsa-miR-145-5p
- hsa-miR-17-5p
- hsa-miR-93-5p
- hsa-miR-203a-3p
- hsa-miR-140-5p
- hsa-miR-221-3p
- hsa-miR-27a-3p
- hsa-miR-128-3p
- hsa-miR-199a-5p
- hsa-miR-126-3p
- hsa-miR-200b-3p
- hsa-miR-429
- hsa-miR-34a-5p
- hsa-miR-9-5p
